PMC5108308-cddis2016196x18.xls-Up siRNA AD Vs AD 2900 gens-Unnamed 5
Homo sapiens, Enrichr library Rummagene signatures

Study: PMC5108308
Set type: gene sets mined from supplementary tables of open-access papers
Resource: https://rummagene.com/

Labelled up (1930):
SLC2A8, BSN, ADRA2C, CGRRF1, STON2, AHNAK2, KRT18, DENND4C, PTPRH, TUFT1, ABCA13, STYK1, DCAF8L1, GSN, CCNL2, ARFGAP3, RAD17, LTN1, CES3, EOGT, PRB1, CEND1, HMGCR, ITLN1, CD2,
PODXL, KLHL12, RGS2, ANKIB1, MAP2K5, PPP1R3G, TNS3, LCE3B, FDXR, AHCTF1, TBC1D8, PFKFB2, TMEM191B, MYPN, SLC44A1, EDN1, TAS2R43, MDM2, PPM1J, CCL3L3, BAZ2A, F2RL2, INTS6L, TMF1, KCNU1,
EXOC2, SLC4A7, ACSL3, FBXL13, ABCB4, PRLR, TMEM243, KLF6, ACER2, TUT7, DCLK1, FMN1, PTK2, RGS9BP, TIAM2, EPGN, GJA10, CSGALNACT2, PRDM9, TAS2R19, ARHGAP29, MMP14, ZMYM5, SPATA31C1, TMC7,
CDC42SE2, MON2, MAP3K9, PPFIBP1, TRAPPC13, CCRL2, PLK3, FAM229B, TAF7, ABI1, VDR, TNFRSF10B, BTAF1, MAP9, ALDH7A1, ZBTB16, SFT2D1, BTBD3, MN1, PARD6G, TCP1, HDAC5, BCL2A1, SYNJ1, CEACAM21,
PDLIM1, WHR1, H2AC8, PLPP5, NHERF1, POLR3G, MAN1A1, IGFL4, CD33, RIN2, STK24, ZNF365, RNF170, PLA2G4F, DAW1, RNF13, ST8SIA1, CD70, JAG1, KLRC4, RPGR, GDF15, FHAD1, FOXC2, OPHN1,
TSPYL2, XIAP, DPM1, SERF2, COLGALT2, FRMD8, H2AC19, SEC13, FAM90A15, HGSNAT, H2BC5, TYRP1, GNG13, LCAT, RUNX1, SAMD3, CHRD, CD82, SDC4, TXNDC11, FAXDC2, NFKBIZ, KMT5B, ZNF219, ABI3BP,
FAAP20, HIPK2, MTO1, POU3F2, ETDC, HMOX1, MTM1, LCE3C, CUL3, SYTL2, AKR1B10, ETDB, KIF3C, LRATD1, SCG2, ITGA3, UTP14C, CAMK1D, RFX8, KCNIP3, DUSP14, SEC61A1, PIK3R3, PSCA, CCDC117,
CLCA2, TAF2, TMEM131, C8A, RSU1, RSF1, GAPVD1, LTBP1, LNX2, IYD, PLXNB1, LAMA3, SEMA3B, PLS3, FBXL12, IRX5, EMC3, PNMA8B, INSC, NHLRC1, IL6, TAF4B, SERINC3, CTAGE1, MYRIP,
CLIC4, PRAM1, CALM2, HSD17B2, NIFK, CC2D1B, SLC33A1, DNAJC28, HS6ST3, PNRC2, ACSS1, LY6D, GRIN3B, NUP98, P2RY2, RNF152, KBTBD7, SGPP2, SLC2A3, ABCC5, F11R, ETS1, PON3, MBTD1, SHC3,
MPHOSPH6, SIGLEC6, CDC37L1, SLC35F3, SYT2, FAM90A20, ZCCHC2, ZC3H12B, MBD5, STC2, DST, PRKCZ, PANK3, VLDLR, FAM3C, RGS16, SIGLEC5, TMTC1, CYP39A1, TNFRSF10A, MICAL2, TP53INP2, DNAJC16, TAOK3, GPR68,
ARSG, FBXO38, GGNBP2, INPP5D, ABTB2, COG5, XPR1, FAM90A17, APAF1, ZMAT3, CPEB2, NR1D2, CEACAM1, CCL20, SLC4A5, CHD7, PHKA1, EPS8L2, GON4L, SMN1, TREM2, LMCD1, DCAF13, DCBLD2, IL33R,
ANKRD29, RPL27A, DSP, CACNA2D3, IGSF9B, EGR2, TCF7, MGAT1, ZBTB11, DMD, TP53INP1, DCBLD1, IL17B, BLNK, CTAG1B, SNRK, PSTPIP2, MT1X, IFI27L1, TTC29, CASK, LRATD2, BRPF3, BATF, CTAGE8,
GCLC, ARHGEF10, KIAA1549L, TM2D2, ECE1, LCE1F, ELFN2, ERBB3, SAA4, CORO2A, ZNF397, UGT2B7, GSAP, HMGA2, IL1R2, CXCL1, STK32C, RRP1B, OFD1, CCL4L1, MYH8, CNOT8, BEST1, TMCC2, AFF1,
UBE2W, NRN1L, UPP1, FLRT3, KNCN, SERINC1, PDLIM2, ZSCAN5A, RBM33, FAM90A7, KRT17, CDR2, FEZ2, SLC38A1, ATM, IDS, ANXA4, FYN, SAP18, PIK3CD, AKAP12, FNIP2, RAP2C, CCL4, BTN2A1,
OSR1, MYOM1, CADM1, NEK11, ATP6V0A1, ADK, PCYOX1L, EP400, TNXA, KIF2A, PRKX, ADGRG6, RAC2, FLI1, DAB2, TNFRSF11B, IRX3, KLHL28, YRDC, TRPC4, MYBPHL, ST6GAL1, MORC2, CTSS, FHIP2A,
TNRC6A, KLHL15, TNXB, TNKS2, SBF2, CD59, IGFN1, VPS4B, FZD6, ARHGEF9, CYP21A1P, DCAF10, XDH, PSG7, TGFBR1, UBE3B, LEO1, ZNF654, UNC50, TAS2R36, LOX, SIGLEC14, RIPOR2, ATP6V1B2, MOK,
SORL1, SRD5A1, KCNK1, TVP23C, DNM1L, IRS2, ANKRD35, SLC10A7, ATP8A2, GOLGA4, PYHIN1, SACS, IGF1R, CXCL2, ASAP1, CCDC9B, ARID3A, TLR4, UBR3, HERC4, MEMO1, FRY, MEGF6, ZNF839, IL10RB,
AKR1B15, EPG5, SRP54, NSRP1, CDH26, CYTIP, JARID2, PSAP, TVP23B, GTF3C3, UBE2E1, ERICH1, TMEM51, TEX101, FMNL3, PLEKHM1, PON2, MSX2, SECISBP2, SEC24A, SCN2A, SULF2, WDR44, GIT2, KDELR3,
P2RX5, CCDC110, DNAH5, FAM90A19, PROM2, SLC26A4, HIF1AN, HSPG2, TAS2R46, NTSR2, PGM3, MTSS1, STARD9, PAIP2, BTN2A3P, RAPH1, APOBEC3D, DEPDC7, CFAP418, MARS2, HCLS1, FRA10AC1, KDM4B, RGS10, RAPGEF6,
FCRL3, MIA, PSG9, INHBA, ITGAX, PTPRF, PIKFYVE, POU2F2, HHIPL1, CATSPER1, TCFL5, ACTL10, COG6, CCL4L2, RHOB, TIPE3, STAT4, QSOX1, BNC1, ABHD17A, PIBF1, CFAP74, DCDC2, ZSCAN25, AKNAD1,
PHF20L1, SS18L1, PITPNM2, VTA1, ZNF274, DYRK3, TRIM24, SVEP1, HECW2, RUNX2, CAB39, LCE1B, SLC35B3, BCL9L, STX1A, SLC2A1, SDAD1, RHCE, CCL3L1, CLEC3B, DKK1, P4HA2, SLC22A15, PRB2, LOXL4,
IQCN, FLYWCH1, VPS26C, TNFRSF10C, JMJD1C, PHEX, PRKY, SRPK2, RFLNA, ARMCX3, CDA, CYP4F3, APOBEC3H, TOX, KRT80, BIRC8, GOLT1B, PCDHGB2, GPR39, NCEH1, MERTK, SLC7A7, CDH4, RIMBP3C, ARFGAP1,
ADAMTS16, RAI14, SERPINB7, NOTCH1, SLC14A1, IL24, IL27RA, FOXQ1, DDR1, RIC1, CCL27, DRAM1, FRG2C, LAPTM5, ARHGEF3, ASAP2, GTF2B, CLDN16, MIOS, ST18, SHANK2, H2AC18, OSBP2, TTC9C, IL4I1,
ARMC2, TMEM170A, PAFAH2, TGM1, TPP1, PMPCA, FKBP7, COL5A1, PDGFRA, EGFR, PRL, UXT, FDFT1, PLEKHG4, MPP4, HTR1F, CLEC18B, TAS2R33, CCDC149, TAP1, CHIC1, ZNF319, BFSP1, MGAT5, DCN,
ADHFE1, TMEM67, FLNB, LAMC3, SLC16A2, CLDN1, ZSWIM6, TACC1, CDC42EP3, NANOS1, ENTPD3, IGIP, FBXO34, RALGDS, APPL2, TAS2R45, THBD, PAX3, SPTLC2, IFI27L2, RALGAPA1, PRDM12, TMEM87B, ADGRF4, SEC14L2,
NOG, PLIN2, REEP2, GAS1, TGFBR2, VCF1, RRAD, AP4B1, IRAG1, LCE1C, IL33, PHLPP2, TRIP12, SPRYD3, SIK1, ARID4A, E2F7, LGR4, LMBR1L, MIGA1, WNK4, FAM90A22, PQBP1, CPNE5, BRINP2,
MVD, DLG1, CHST5, MMP15, SAMSN1, PTPN12, MYT1, RBM14-RBM4, DLG2, FRG2B, GDF5, UGT2B15, DPYSL3, FBN2, PPP4R4, CORO1C, IGSF10, NTN5, ITLN2, FIGNL2, CLDN12, LRRN1, TNFRSF25, FILIP1L, SACK1E,
CCNYL3, ZC3H12A, FUBP3, TMEM89, DNMBP, FCRLA, PRPF38B, NANOS3, SPINT2, MYH9, PRRG1, FAM133B, LRRC15, ICOSLG, PTPRB, NF1, COL13A1, PCDHB15, CUZD1, VGF, ICAM5, BCAR3, CYP3A43, ECPAS, OOEP,
CYP27B1, CYFIP2, STING1, BEST3, NYNRIN, DHCR24, CFAP251, STXBP5, CALCA, GADD45A, ADM, NEDD4, CDH11, DGKI, KBTBD2, ATP8B1, APOA1, MMP24, PTP4A3, LEPR, MGLL, FAM222B, GABRB1, PSG1, CCK,
PHYHIP, GAK, IFI27, PI4K2B, YPEL3, SLC2A14, KCTD16, TFG, PCDHB7, SGK1, BLZF1, ASB2, RAB3B, CEP85L, MED8, KLF5, APOBEC3G, CCDC82, MAF, CDYL2, PHACTR1, CFAP221, FAM227B, OXSR1, COL4A5,
PRH2, NFKBIE, SLC4A11, ZYG11B, BRWD1, HHIP, CALD1, MXD1, SENP6, ABTB1, EDA, ANKRD1, RND3, NCKAP5, ICE2, TRIM2, EBI3, PNPLA3, TMEM161B, FBXO32, LRRC73, H2BC13, CITED2, UGT2B11, BST2,
EREG, STK10, OGFRL1, MSANTD2, DENND3, PPP1R3C, F2R, BHLHA9, MYO1E, TCEA3, DRAXIN, ARHGAP12, NPEPPS, GFOD1, ATXN2, DGKH, TFAP2A, RCAN2, COL5A3, DKKL1, ANKRD42, MEAK7, MROH1, NIPAL4, OSBPL9,
STARD5, CDC42EP2, CLEC2D, FLYWCH2, TRAK2, STX6, PIK3C2A, FJX1, RAB5A, PIERCE2, RETSAT, LUZP1, CYSRT1, HID1, SSR2, ZBTB5, SRGAP3, USP12, MED28, PDCD10, TMEM176B, SOD2, TGFB2, FAM43A, RELCH,
UTP14A, PRH1, CHIC2, TNIP1, LCE3A, ZFYVE1, LRRC9, SIPA1L1, TNRC6C, MAP4K4, TMEM255B, AJUBA, TMEM114, UTP6, FAM90A23, CEP350, NR6A1, ARHGEF17, LRIG1, MGAM, GBA2, USP49, PSD3, CBS, SLAMF8,
FCRL5, DNAH10, CYLD, KIF21A, MYBPC2, L3MBTL3, CELF6, PDIA5, TEX2, STON1, EXOC8, MAMDC2, TTC13, SULT6B1, ZNF608, INPP4B, PJA2, ORM2, FOS, LCOR, TASOR2, NMNAT2, FAM90A5, ETDA, ERGIC1,
APOBEC3F, TSC22D3, SH3RF2, PIN4, SLC37A2, TDO2, TMPRSS2, TMEM131L, CTNND1, CCDC112, GAREM1, PSG4, CYP19A1, NECAP1, TMEM165, AMPD3, STX3, GOPC, KRTAP1-4, RIMBP3, C3, IER3, SUGCT, NKAIN1, HENMT1,
ACSM2B, SLC35A3, SLC9B1, THBS2, IFFO1, SLC35D1, RC3H2, LBH, MIA2, TRAM1, PTCD3, TPCN1, YIPF5, FAM90A13, CCL18, MRAP2, CNIH3, PAPSS2, MEI1, ADAMTS5, MYO1B, SEC16A, GAST, CD274, INPP1,
WNT5B, PDXDC1, PTPRQ, CCBE1, PAG1, STEAP3, RTN3, LRRC2, CCNL1, RANBP2, RASA2, POFUT2, TMEM132B, SARM1, CDCP1, PXYLP1, RWDD2A, IL1A, IGHMBP2, LCE3D, CCNJL, BTBD8, ABCA1, PTPN22, TRIM3,
TTN, ZNF281, CCL3, SMN2, SLC39A6, KRTAP13-4, PLXNB2, TMEM200A, DAPK3, DDX3Y, LCN15, CDH10, CD163, CAP2, GALP, SUPT3H, CARMIL1, AHCY, GCC2, DUSP11, MPHOSPH10, EIF2AK3, PCSK4, ZMIZ2, IQCJ-SCHIP1,
NKD1, SEC31A, ARHGAP18, CARD9, BCLAF3, SNAP23, MAFF, TSPAN10, HBS1L, DOCK10, DACH2, LYSMD2, ACP5, FAM171B, ISLR2, SLC30A4, HOXB5, NBEAL1, PPY, HRK, ADRA1B, SPATA13, TMEM213, PLXNA3, KLF4,
SLC1A2, CYP3A5, FMN2, IGFL3, MAP4K3, TMEM63C, NSG1, CABYR, HAS3, GNAO1, ATXN7, SPATA31A3, MAPK13, PLEKHN1, FAM90A9, FLCN, DOP1B, USP15, WIPI2, MEAF6, KMT2C, ARCN1, MNDA, ZNFX1, DOLK,
PLEKHB2, IGBP1C, CFLAR, FGF18, MICA, E2F3, LRRC28, BIRC3, SCN8A, ABLIM2, ERC2, DAB2IP, SMNDC1, NPTXR, KCTD10, FAT4, BBS7, DISP2, FNBP1L, CYP27A1, CPZ, EME2, EVA1A, TEFM, HPS5,
COL28A1, TAS2R50, FBLN5, VCPKMT, FOXO1, HMGCS1, SGIP1, ARHGAP22, PHACTR2, RHBDF1, FICD, FCGBP, GAN, COL7A1, MICU1, TMEM39A, STOX2, PLA2G4C, SLC52A1, SQLE, DNAJB4, SFTPB, TDG, SNX24, TOP1,
ATP6V0D1, KLRC1, LMOD1, GREM1, ZNF606, KIT, FGD4, CTAGE6, KCNK6, MYO6, C8B, THSD4, IL18R1, PKN2, CHADL, ITPR2, ZNF449, GXYLT1, GLUL, PRMT9, EVI5, DCAF7, MPC1, FAM90A16, KRTAP1-1,
RIGI, TMEM35B, OTOGL, ADAP2, LPXN, RPAIN, ZFP36L1, PRKAB2, FAHD2A, CAVIN2, STON1-GTF2A1L, TCF23, CCN2, FARP1, TTC14, AK9, CAPN3, MAT2B, UBD, NAV3, FAM167A, TICAM1, LRIG2, VPS13C, ANKK1,
NFKBIA, TMPRSS7, CCNDBP1, SYDE2, PLK2, ADGRE5, ARFGEF1, DNER, NOM1, DHX33, PDXK, FAM90A1, PTPRK, GJD3, FRS2, KLF2, PAPLN, TAS2R20, PLEKHG5, GMPPB, RIMBP3B, URB1, DOCK4, MTHFD2L, FAM90A12,
ABHD17C, SETD3, PSG6, PPM1A, DIPK2B, DNAJB9, KIDINS220, TEX19, WLS, UTS2B, ERCC6, SLC38A10, RABGAP1, DENND2A, SHISA2, ANKRD26, CACNG8, GOLGB1, PDCD1LG2, SPTLC1, KDM6A, ABCA12, ZMYM6, KITLG, LDB1,
PINK1, FNDC1, SELENOS, TLR2, SLC35G2, CRH, EIF2AK4, CLK1, SEC24D, PSG3, RPS21, STK4, SUSD6, MEDAG, MST1, CHAC1, RHBDF2, FOLR3, PSG8, BPTF, MINDY2, PPP3CA, ELL3, PLXNA2, RTL5,
FOXL1, RIPK4, TRAF4, INTU, BMS1, MAST4, UGCG, NUPR1, SH2D5, AMY1B, ARHGAP17, IP6K3, SNAI3, AMOTL2, GLS, NLK, TMEM87A, POPDC2, CERS5, NUAK2, PITPNC1, RD3, IL1B, PSD4, TMEM47,
VNN1, OPN4, KRTAP1-3, TNIK, SLC52A2, KDM7A, LCE1E, TANC2, SLC11A2, ITGB2, CTAG1A, CCNYL1, MFNG, PLAT, ZSCAN5DP, CLCN6, ZCWPW2, NTF3, FOLR2, TMEM35A, SPATA31A7, IP6K2, SPATA31A6, FAM90A14, ESR1,
SNCA, TMEM33, PHF14, NRIP1, EFCAB3, TXNL4B, XKRX, AMOT, PDZRN3, NECTIN4, FZD8, CLEC18A, MOB3B, BDP1, GRIN2C, AREG, TMEM253, ISM1, PISD, THBS1, PPM1K, HIP1R, SLC3A1, B3GALT4, TMEM120B,
AXL, SLC30A1, MEX3B, PHF7, RC3H1, DSCAML1, FHDC1, LCE3E, SOCS2, CHST7, PPM1H, SHROOM3, CNOT4, PANK2, LGI4, FAM133A, CCL5, WDR47, PTGIR, COL4A6, PLEK2, SLIT2, MCL1, BMP6, AGRN,
QSOX2, SPATA18, SMURF2, PLPPR4, KCNMA1, SYT16, LAMC2, CXCL3, ICA1, ARHGEF4, DDAH1, TAS2R31, NALCN, GOLGA7B, MRTFB, KCTD4, MST1L, HS1BP3, CEACAM6, SLC16A12, KDM3A, ZNF670, PTGDR2, GABBR2, CES2,
DOCK2, SLC25A30, PALLD, RIOK3, PLD6, NPLOC4, KCNS3, CFAP263, NLRP1, TAF1L, DQX1, CCN1, RAPGEF3, CCNYL2, DKK3, LRFN3, GRIA3, FRMD8P1, SIRPA, KLHL7, MORC3, FOXF1, DAAM1, SLC22A4, GPR155,
JAKMIP3, RHD, FAM90A2P, MB21D2, PEG3, ARHGDIB, WWP1, MUC5AC, EPS8L1, PACRGL, KDM5B, TNFRSF10D, CCNT2, MED10, ULK4, ARNT2, USP31, ARHGEF19, SPP1, GALNT18, TMEM44, TCP11X2, EPHA2, PPIL6, MACO1,
RNF146, KHDC4, DPP4, KLF12, LACC1, BMF, PGPEP1, PGM5, PRDM1, PRKG1, EHF, SFRP2, IVL, AMY2B, SMTN, ANKRD11, ZNRF3, LURAP1L, NCOA3, ENC1, KDM1B, YIF1B, LAMTOR3, RECQL, ATP6V0A4,
ZCCHC7, ALOX5AP, PLPP4, CCDC191, DLX5, NFASC, ARFGEF2, KMT2A, MLLT10, CROT, LRCH2, RAB17, DIS3L2, UGT2B28, CDIP1, ARMC9, ZNF235, VWCE, CRABP1, NDE1, LRRC56, SLC30A9, FOXO6, FRMPD4, ARHGAP24,
ICAM1, CCL8, ALOX15B, DUSP5, ITPRID2, HIC1, SLC1A7, RBM45, MMP1, NEDD9, NFKB1, INSYN2A, ATG16L2, RUNX1T1, SLC6A9, FAT1, TGM2, SCG5, SPATA31A1, TMEM8B, SPTSSB, EID3, RALGAPB, KRTAP4-11, ZNF207,
CCL7, PCDHGB8P, CREBRF, UCN2, STARD13, CTNNBIP1, CNNM1, PHLDB3, METTL8, CNEP1R1, FAM90A18, HOMEZ, ERCC6L2, SLC23A3, CTAGE15, HIVEP3, ETNK1, CCDC80, KRTAP1-5, PRODH, SAT1, ZNF469, MTX3, ATP6V0E1, MAPK1,
SNX32, TCEANC, SLC38A2, SLC2A9, ASTN1, GRIK2, ENTPD7, KLF11, TLE4, PHACTR4, SPACDR, SLC4A8, TMEM191C, TMEM245, SIPA1L2, CNTRL, RUSC2, ZSCAN5B, GFRA1, AAK1, RRAGB, TVP23C-CDRT4, TCIM, HOMER1, CCDC186,
ALG2, PCDH11Y, SACM1L, OLAH, LY6G5C, CLEC18C, FBXO10, MTF1, SLC20A1, RELB, PRRC2C, HMCN1, METAP2, MYO1F, PLCG2, SLC35F5, TENM2, SLA, EPHB1, DYNC1LI2, TMTC2, TRIM7, CHSY3, CKB, ITGA2,
SS18L2, EFHB, PIP, IER5, JCAD, MMP12, SIRT5, PDHA1, INSIG2, APBA1, SEC63, DRC10, SLC8A1, TECPR2, INHBB, TTLL11, GATA6, IL18BP, PLXNB3, CCNK, GRK5, TTC21A, PCDH11X, FADS3, GNPTAB,
GRAMD2B, CDKL5, ZMYM2, FGF2, RSRP1, GDPD1, ATP7B, EDNRA, FAHD2B, NUDCD1, FAM107A, IGF2R, PDP1, CYP2J2, SPATA31E1, SGTB, IRF2BP2, TRMT6, HPX, UTP18, IKBKB, NOPCHAP1, ZNF880, ARHGEF28, BTN2A2,
HYDIN, CCNG1, HEATR5A, HERPUD1, ZNF512, FUCA1, SLC16A6, BMP2, TFPI2, TAS2R30, FAM90A26, TTC7A, PDE4DIP, ZIK1, TATDN1, FBLL1, TCERG1L, KIRREL3, FRZB, COQ3, MUC20, CASZ1, FRMD4A, ANKRD46, CCPG1,
FAM90A8, TMEM171, SEC14L1, MAPKBP1, NCKAP5L, FRG2, AK5, NTRK3, CEACAM5, DUSP1, TPRG1L, TLR6, CPED1, HSD17B7, ESM1, LRCH1, IGFL2, CPA4, LIMK2, BCL11B, TSPAN9, SP100, PTBP3, ARID3B, APOD,
ARID5A, FCHO2, ALS2, CPNE2, DBNL, GM2A, NOL4L, TCEAL9, OR6X1, HSPB3, KIF26B, ACSM2A, TBC1D2, GPHN, L3MBTL1, LYPLA2, TG, MAP2, MFGE8, CHST6, GALNT5, DAAM2, ELL2, DPF3, BMP1,
ZSCAN5C, ANK1, PRRC1, NKIRAS1, BOD1L1, DACT1, LACTB, SNAI2, TMEM204, H2BW1, TRAK1, UGT2B10, NUDT4, AGTPBP1, IRF1, MYH2, KRTAP13-2, ZMYND8, IKBIP, FASN, TBK1, WTAP, CTAGE4, PRDM7, NUMB,
FGF1, LRRC17, USO1, TPBG, GRAMD1B, LRRC71, BBC3, IRGM, WDFY3, PWWP2A, MACF1, UGT2B4, RELL2, SOS2, SHOC2, HAO1, HBEGF, YES1, HDAC11, CEACAM7, RASL11B, ABLIM1, TMOD2, TNPO1, RBFOX1,
SPATA6L, SESN2, SH2D1A, TBC1D8B, CERS6, SOCS5, TUBE1, TAF1, PIGV, KIF3B, RASAL2, TRIB1, DHRS7, ISYNA1, IGF2BP1, NEK10, CATSPERZ, FRMD6, NLRP3, IGBP1, ARG2, PSMA1, ARRDC2, ITGA6, ATP2C1,
CD53, SLC2A5, DNAJC21, BIRC2, MED13L, SLC26A6, RRBP1, USP53, APBB2, DNAI4, LAMA1, SOCS1, AHRR, RNF207, TBCEL, RRM2B, TNFRSF11A, BCOR, PDXDC2P, ADAMTS14, IL4R, COMTD1, CCDC190, PTPRU, COG3,
PSMC5, DYNC2LI1, PRDM8, FAM90A10, ARID4B, MED23, GCNT1, CHCHD7, IGFBP5, RGS17, NOAZFP, LRRFIP1, RAD52, CRYZL1, EPHX4, FMNL2, NPC1, GPATCH2, UAP1, CAPRIN2, SEC23B, MMP3, ZKSCAN5, PFKFB4, RHBDL2,
ZNF385B, AKAP9, YY1AP1, CCDC93, MEGF9, PEAR1, PHC2, FAM20C, DHRS3, TMEM178B, BATF2, KCNN4, SPOCK3, TNFAIP3, ADGRE2, ITM2A, ATP6AP2, KRTAP13-1, STAG2, SLC71A2, AADACL4, FLVCR2, PRKCI, UGT2B17, PYCARD,
HEXB, GOLGA2, MT2A, GPR15LG, CEMIP, HMCN2, API5, GLT8D1, SESN1, SWAP70, BHLHE40, FEZ1, AGBL2, ZC3H8, H2AC4, SEC16B, GPATCH2L, HSPA4L, GGACT, ADRB2, NXN, POLH, FOXO3, PMAIP1, GSDME,
AP3S1, NUS1, SPATA31C2, SLC9A5, ZFR2, FOXF2, RABGAP1L, VASN, PHF20, MYH13, CSPG4, PELO, AKAP13, WDR37, CSPP1, SLC35E3, TRIB2, PALM2AKAP2, DENND2C, BLCAP, RHCG, SLC9A7, NRBP2, TNFRSF14, PCBP4,
BRMS1L, PPP1R15A, NUP58, ZDHHC8, ABHD3, ARHGEF37, CPB1, PMEPA1, CTAGE9, CLP1, ORM1, TMEM158, DCAF8L2, AMY1A, APC, KRT19, ADAMTS6, MYOF, CCDC87, FAM90A27P, NRIP3, ZBTB26, AMER1, APOBEC3B, TSGA10,
CPNE7, HS3ST3B1, CCDC13, PAMR1, KRT33A, MIA3, ENO3, NEK8, DOCK9, CCNG2, MINDY3, DMBT1, KATNAL2, FAM90A24, PRB3, TRAM2, ITGA1, ACBD3, ARF3, PLXDC1, FBXO22, FST, SLMAP, N4BP2L2, MICB,
SERPINB2, AMY2A, SERPINE1, ARF6, IKZF2, PRB4, SEMA7A, CATSPERD, RBM14, TENT2, CYP21A2, GADD45B, PTX3, TSPAN32, EPB41L4B, HAPLN3, PALS1, NTN4, ALCAM, ERRFI1, SLC39A14, IARS1, MAPK11, UBAP2, HYCC2,
BICC1, SPATA31A5, WDR33, AMY1C, USP34
